Disease: erythrokeratodermia variabilis
Species: Mus musculus
Database: Alliance of Genome Resources disease annotations
Description: A skin disease that is characterized by areas of sharply demarcated, brown hyperkeratosis and has material basis in mutations in genes encoding for connexin channels proteins in the epidermis.
Identifier: DOID:0050467
Synonyms: EKV; EKVP; erythro et keratodermia variabilis; erythrokeratodermia figurata variabilis; erythrokeratodermia variabilis et progressiva; Mendes De Costa syndrome
Parent terms: is a monogenic disease; is a keratosis; is a Erythema; is a Genetic Skin Diseases
Child terms with annotated genes: MEDNIK syndrome (1); erythrokeratodermia variabilis et progressiva 2 (1); erythrokeratodermia variabilis et progressiva 3 (1); erythrokeratodermia variabilis et progressiva 4 (1); erythrokeratodermia variabilis et progressiva 5 (2); erythrokeratodermia variabilis et progressiva 6 (1); erythrokeratodermia variabilis et progressiva 1 (1)
Evidence codes: IEA electronic annotation; TAS traceable author statement

Associated genes (4):
- Gja1 (gap junction protein, alpha 1): implicated via orthology, IEA based on GJA1 (Hsa)
- Gjb3 (gap junction protein, beta 3): implicated, TAS (Gjb3<tm2.1Kwi>) PMID:17446259 | implicated via orthology, IEA based on GJB3 (Hsa)
- Gjb4 (gap junction protein, beta 4): implicated via orthology, IEA based on GJB4 (Hsa)
- Perp (PERP, TP53 apoptosis effector): implicated via orthology, IEA based on PERP (Hsa)

Further genes annotated to more specific terms (5):
Ap1s1, Krt83, Trpm4, Kdsr, Krt87
